Oxyuranus scutellatus: curated Gene Ontology annotations
Source: UniProt-GOA
Evidence codes: EXP inferred from experiment; IDA direct assay; IPI physical interaction; ISS sequence or structural similarity

A2-type glycerophospholipase activity (molecular function, GO:0004623)
- P0DRL0 (Phospholipase A2 OSC3a): enables, EXP PMID:24296315

protein binding (molecular function, GO:0005515)
- Q58L96 (Venom prothrombin activator oscutarin-C catalytic subunit): enables, IPI with UniProtKB:Q58L91 PMID:3531198
- Q58L91 (Venom prothrombin activator oscutarin-C non-catalytic subunit): enables, IPI with UniProtKB:Q58L96 PMID:3531198

serine-type endopeptidase activity (molecular function, GO:0004252)
- Q58L96: enables, IDA (has input UniProtKB:P00735) PMID:3531198
- Q58L91: contributes to, IDA (has input UniProtKB:P00735) PMID:3531198

toxin activity (molecular function, GO:0090729)
- P0DRL0: enables, IDA PMID:24296315

venom-mediated blood coagulation (biological process, GO:0044469)
- Q58L96: involved in, IDA in interaction with taxon 9606 PMID:3531198
- Q58L91: involved in, IDA in interaction with taxon 9606 PMID:3531198

venom-mediated vasodilation (biological process, GO:0044551)
- P0DRL0: involved in, IDA PMID:24296315

extracellular region (cellular component, GO:0005576)
- P0DRL0: located in, IDA PMID:24296315; located in, ISS
- Q58L96: located in, IDA PMID:3531198
- Q58L91: located in, EXP PMID:6986908; located in, IDA PMID:3531198

protein-containing complex (cellular component, GO:0032991)
- Q58L96: part of, IDA PMID:3531198
- Q58L91: part of, IDA PMID:3531198
